Organism: Bos taurus
Source: Gene Ontology annotations
Aspect: biological process
Evidence codes: IEA electronic annotation

Genes annotated directly (1):
- ADAM10 (ADAM metallopeptidase domain 10): involved in, IEA

GO term: epidermal growth factor receptor ligand maturation
Any process leading to the attainment of the full functional capacity of a ligand for an epidermal growth factor receptor. The ligand is functional when it can bind to and activate an epidermal growth factor receptor.
Identifier: GO:0038004
Synonyms: EGFR ligand maturation
Parent terms: is a peptide hormone processing
